# hsa-miR-3940-5p

Organism: Homo sapiens
Source: Harmonizome dataset TargetScan Predicted Nonconserved microRNA Targets
Set type: microRNA
Association: target gene-microRNA associations predicted using nonconserved miRNA seed sequences
Measurement: association by computational motif search

Genes (346):
TBC1D3B, TBC1D3, ASB8, MRPL20, TBC1D3H, TBC1D3F, TBC1D3C, SMARCA5, KPNB1, CPNE8, ZBTB1, NTNG1, TRIM10, THBS4, POLB, RBL1, ALDH1L2, PHACTR1, C16orf95, COLGALT2, CC2D1B, CHERP, HTRA4, ECHDC1, GHITM,
GGCX, ENKUR, TXK, SOX12, PSEN1, EBAG9, EYS, GPR3, KRTAP5-9, C1R, SLC4A10, GDA, CCDC8, RNF10, JAML, INHBA, RNF113B, COL4A2, TRIAP1, C1orf216, SCO1, H2BC13, PSG8, ZNF442, SYNPO2,
OXTR, XPNPEP3, SIRT5, TAPBPL, NOTCH2NLA, BEND7, TPM2, GBP4, LPAR2, MAN2B2, NR3C1, SLC2A12, SLC28A3, SHTN1, IGSF23, TEAD1, FIMP1, STK39, STAM, ATP13A3, NCOA2, AKR7L, MOV10, MPDZ, DGKE,
RPL27A, EGR2, PCMTD1, RASSF10, VKORC1, SAMD7, TSPYL4, HUNK, GATA1, CCR1, FBN2, MAB21L2, CCR2, TECPR2, RANGAP1, SLC5A12, MSANTD4, TMEM212, EHHADH, PUM2, CPNE1, GPR26, DYSF, MS4A1, ESRP2,
SMIM10, MYO18B, N4BP2L2, H3-3B, STAC, SPSB2, GSG1, DACH1, ARHGEF39, FLOT2, SHISA9, PDK2, ZNF568, MTCH1, HCN1, SERPINB6, TARP, TRAPPC2, CALN1, ADAM19, PTGDR, DNAH5, PEAR1, PLD1, SLC12A3,
TUBGCP3, TGM2, TTC39C, FGA, TRAK2, LMLN, WNT1, ASB5, TCAIM, NAA15, MOG, CHCHD3, MAP1B, TNIK, ZNF564, CERS6, CCDC3, LRRIQ3, RNASE13, LINC02898, CDIN1, DTD2, CLEC4D, CERS5, CYP19A1,
IRF2BPL, PTMA, INHBE, KCNJ11, ZSWIM5, GAS2L1, YIF1B, PRRG4, GABPA, SRR, DDX49, PNRC2, VPS45, FBXO32, GSE1, OCA2, GPR17, ALKBH8, SCNN1G, GPR55, TBX5, MYH11, KANSL3, CXCR2, CAMLG,
CNTN3, DSP, TMEM217, CNTN4, GIPC2, MRPL30, VAMP4, RHOBTB3, VTI1A, BCL2L15, YEATS4, UBAC1, KLHL5, PRDX1, ZNF333, DENND1A, ZBTB8A, ZNF81, KCTD18, ANTXR1, MCTP1, ODF2L, FOSB, TENM3, RDH10,
NR2E1, BAP1, MANBAL, RNLS, CCDC34, PIGX, METTL4, KIAA1328, MTPAP, GPR158, RASSF8, XK, ATP2C1, KIF26B, SERF1A, SERF1B, KCTD16, MOSMO, TLN2, PAPOLG, PAX1, MYLK2, DDI1, MXD1, URGCP,
KPNA7, SLC19A3, CEBPG, SMAD3, VSX2, CCNG2, PPP1CC, HACE1, CTSC, C3orf38, FAM110C, PTCHD4, ZNF527, FKBP5, DLX4, MSR1, ZNF337, MICOS10, FERMT1, ATG13, OPN5, TOX4, PTPDC1, PHOX2B, TMEM108,
EDARADD, NKX2-4, ZNRF1, BCAM, STK38L, NEMP2, WNT16, ATP5MGL, TNR, ZNF365, RUFY3, LCORL, NECAB1, MAPRE2, DPYS, GALP, CBARP, TIMM8B, TRDN, ACVR2A, NOL3, CTRL, C1QTNF9, CNKSR2, GDF2,
LRTOMT, ARK2C, CHKA, AREL1, DUSP16, PAIP2, KIAA0753, C10orf53, GOLPH3, MOBP, TOP2A, ARIH1, SH3PXD2B, LIPG, RNF111, SLITRK2, ENSA, ITGA6, CHRM3, COL11A1, LGMN, RNF39, TMEM221, PABPC1L2A, LRPPRC,
ZNF37A, MAGI3, PRKAR2A, MARCHF5, TCAF1, B3GALT5, SLCO4C1, VMA12, SLN, ZBTB44, ANGPT2, TRPM8, PURG, KLRG2, ZMIZ2, MOB3A, DIPK2A, KCNK15, CDC14B, IPO8, PABPC1L2B, IL2RG, SRP14, LRGUK, AKAP13,
IL36B, GRIP2, MTCH2, C10orf88, VPS13B, DMP1, SENP2, XRCC2, ATP6V0B, JAM3, SYT14, PHB2, GPR179, PNPO, ZNF829, TLR4, KAT14, ANO6, C8orf34, RXFP2, CPM

Link: http://www.targetscan.org/cgi-bin/targetscan/vert_70/targetscan.cgi?mirg=hsa-miR-3940-5p
